# latent autoimmune diabetes in adults

Organism: Mus musculus
Source: Alliance of Genome Resources disease annotations
Evidence codes: IEA electronic annotation

A type 1 diabetes mellitus that is characterized by a less intensive autoimmune process, highly variable β-cell destruction, different degrees of insulin resistance and heterogeneous titre and pattern of islet autoantibody, sharing features with both type 1 and type 2 diabetes mellitus.

Associated genes (1):
- Ctla4 (cytotoxic T-lymphocyte-associated protein 4): implicated via orthology, IEA based on CTLA4 (Hsa)

Identifier: DOID:0080846
Synonyms: diabetes mellitus type 1.5; LADA; LADA, latent autoimmune diabetes in adults; latent autoimmune diabetes of adults; type 1.5 diabetes
Parent terms: is a type 1 diabetes mellitus
